defense response to Gram-positive bacterium
Homo sapiens, Harmonizome dataset GO Biological Process Annotations 2025

Reactions triggered in response to the presence of a Gram-positive bacterium that act to protect the cell or organism. (Gene Ontology, GO_0050830)

Link: http://amigo.geneontology.org/amigo/term/GO:0050830
Set type: biological process
Association: gene-biological process associations from curated gene annotations
Measurement: association by literature curation

Genes (99):
MPEG1 H2BC21 LTF CTSG LYG1 DEFA6 HLA-A ADM H2BC12L GBP2 DEFA3 DEFA1 DEFB1 FGR HMGB2 REG3G CALCA HLA-E MYD88 RNASE9 CHGA RNASE11 GSDMD LCE3B PNKD
LYZ H2BC12 MBL2 PPP1R11 PGLYRP4 RARRES2 LALBA IL6R RNASE1 LYG2 NPY STAB2 FAU ADAM17 TLR2 TIRAP DCD DEFA4 RPL39 GBP7 CSRP1 ANG DEFB106A CHAMP1 IL18
RNASE8 TNFRSF14 DEFB104A IL6 PGLYRP2 DEFB103A RNASE10 H2BC4 TAC1 DEFB118 IL12A ROMO1 RNASE2 FCN2 GPR15LG DEFB136 LCE3A B2M DEFB128 PGLYRP3 LCE3C RNASE12 DEFA5 GBP6 CASP4
APP DROSHA SPRR2A GBP4 RNASE7 NLRP6 LBP DEFB119 DMBT1 PLA2G2A DEFB107A RNASE13 DEFB4A IL1B PGLYRP1 DEFB114 RNASE3 RNASE4 RNASE6 HAMP KRT6A H2BC11 CPAMD8 PLA2G1B
